LYMPH NODE DLBCL SURVIVAL
Homo sapiens, SignatureDB (Staudt laboratory)

Genes (6):
ACTN1, COL3A1, CCN2, PIEZO1, FN1, PLAU
